# PCDH10

Organism: Homo sapiens
Source: miEAA, miRTarBase mature

microRNAs (19):
hsa-miR-186-5p, hsa-miR-190a-3p, hsa-miR-19a-3p, hsa-miR-19b-3p, hsa-miR-223-5p, hsa-miR-30a-5p, hsa-miR-30b-5p, hsa-miR-30c-5p, hsa-miR-30d-5p, hsa-miR-30e-5p, hsa-miR-365a-3p, hsa-miR-365b-3p, hsa-miR-3924, hsa-miR-5011-5p, hsa-miR-561-3p, hsa-miR-574-5p, hsa-miR-595, hsa-miR-6867-5p, hsa-miR-7852-3p
